regulation of epidermal growth factor receptor signaling pathway
Homo sapiens, Harmonizome dataset GO Biological Process Annotations

Any process that modulates the frequency, rate or extent of epidermal growth factor receptor signaling pathway activity. (Gene Ontology, GO_0042058)

Link: http://amigo.geneontology.org/amigo/term/GO:0042058
Set type: biological process
Association: gene-biological process associations from curated gene annotations
Measurement: association by literature curation

Genes (73):
RHBDF1, EREG, NCK2, CBL, ADAM17, SOS1, UBA52, AFAP1L2, DAB2IP, PDE6H, APP, MMP9, ADORA1, SPRY2, UBB, SH3GL2, APLP2, PDE6G, PTPN2, AP2M1, SHC1, RAB7A, ADRA2A, ZFYVE28, FER,
PSEN1, MVB12B, PSEN2, NUP62, NEURL1, GPER1, STAM2, GRB2, SOCS4, RPS27A, HGS, STAM, HAP1, SOCS5, AP2A2, MVB12A, UBC, EGF, ZGPAT, FASLG, ARHGEF7, ERRFI1, EPGN, AGT, ITGA1,
CLTA, CDH13, PLAUR, EPS15L1, ADRA2C, AP2A1, SPRY1, PTPRJ, RNF115, SNX6, CDC42, TFAP2A, AP2S1, ADRA2B, TGFA, FBXW7, SH3KBP1, AP2B1, CBLC, EPN1, EGFR, RNF126, EPS15
